carbon dioxide sensory neuron(WBbt:0008430)
Caenorhabditis elegans, WormEnrichr library Anatomic Associations WormBase 2018

Set type: genes associated with an anatomical structure

Genes (199):
aha-1, aho-3, arrd-4, bra-1, C33A12.4, C39D10.5, cah-2, cank-26, ceh-14, ceh-36, ceh-38, che-1, che-6, clc-6, cng-2, cng-3, cog-1, crh-1, csk-1, cup-5, dac-1, daf-25, daf-41, dbl-1, del-2,
del-3, del-4, dgk-3, die-1, dkf-2, dlc-2, dop-3, dop-5, dpy-14, dsc-1, dyf-11, dyf-3, eat-20, eat-4, efn-2, EGAP5.1, egl-13, egl-2, egl-4, elpc-1, elpc-3, ets-5, fkh-8, flp-10, flp-11,
flp-12, flp-13, flp-17, flp-19, flp-20, flp-21, flp-25, flp-4, flp-5, flp-6, flp-8, fozi-1, frpr-18, gcy-1, gcy-12, gcy-14, gcy-18, gcy-19, gcy-20, gcy-22, gcy-23, gcy-29, gcy-3, gcy-31, gcy-33,
gcy-4, gcy-5, gcy-6, gcy-7, gcy-8, gcy-9, glb-5, gpc-1, H03A11.2, hen-1, hlh-10, hlh-14, ins-1, ins-22, ins-26, ins-32, ins-35, inx-19, jbts-14, K07C11.10, kin-29, kvs-1, lim-6, lin-4, lsy-2,
lsy-27, lsy-6, mapk-15, mgl-3, mir-124, mir-1821, mir-273, mir-791, mir-793, mom-4, mps-1, msi-1, ncr-1, ncs-1, ncx-4, ncx-5, nhr-253, nhr-36, nhr-38, nhr-50, nhr-67, nhr-83, nlp-14, nlp-21, nlp-3,
nlp-5, nlp-57, nlp-60, nlp-7, nphp-1, nphp-4, npr-1, npr-15, npr-18, npr-5, nssp-62, nssp-63, nsy-7, ntc-1, ntr-1, oig-8, olrn-1, osg-1, osm-3, osm-6, osm-9, pcrg-1, pde-1, pde-2, pde-5,
pdl-1, pef-1, pitp-1, pkc-1, pkc-2, plc-1, pmk-3, pnc-1, ptb-1, R102.2, shn-1, slo-2, spin-3, srab-14, srab-4, src-1, srd-33, srg-30, srh-74, srtx-1, srx-76, syd-9, tax-2, tax-6, tba-9,
tbb-4, tmc-1, tol-1, trak-1, trp-1, trp-2, trpa-2, trx-2, ttx-1, ttx-7, tyra-2, tyra-3, ugt-50, ugt-56, unc-36, unc-37, unc-47, unc-5, Y55D5A.1, zig-1, zig-4, zig-5, ZK856.14, ztf-3
